TG(20:3n6/20:2n6/18:4(6Z,9Z,12Z,15Z))
Homo sapiens, Harmonizome dataset HMDB Metabolites of Enzymes

Link: http://www.hmdb.ca/metabolites/HMDB53863
Set type: metabolite
Association: protein-metabolite associations by manual literature curation
Measurement: association by literature curation

Genes (34):
DGAT1, MOGAT1, SLC27A1, LIPF, CPT1B, PNLIPRP2, CPT1A, PNPLA4, APOC3, APOA5, CETP, CEL, LIPG, PNLIP, APOB, LPL, APOE, CES1, DGAT2, CD36, LIPE, MTTP, LIPA, P4HB, MOGAT3,
MOGAT2, CPT2, LIPC, MGLL, APOA1, PLB1, PNPLA3, PNLIPRP1, APOA4
